Gene set: cell junction assembly
Species: Homo sapiens
Database: Harmonizome dataset GO Biological Process Annotations 2023
Description: A cellular process that results in the aggregation, arrangement and bonding together of a set of components to form a cell junction. (Gene Ontology, GO_0034329)
Link: http://amigo.geneontology.org/amigo/term/GO_0034329
Set type: biological process
Association: gene-biological process associations from curated gene annotations
Measurement: association by literature curation

Genes (96):
- CDH1 (cadherin 1)
- FLRT3 (fibronectin leucine rich transmembrane protein 3)
- VMP1 (vacuole membrane protein 1)
- CDH11 (cadherin 11)
- DCHS1 (dachsous cadherin-related 1)
- FN1 (fibronectin 1)
- CDH7 (cadherin 7)
- GJC1 (gap junction protein gamma 1)
- DSCAM (DS cell adhesion molecule)
- CDH4 (cadherin 4)
- CDH10 (cadherin 10)
- GJA4 (gap junction protein alpha 4)
- PKP3 (plakophilin 3)
- CDH5 (cadherin 5)
- CDH2 (cadherin 2)
- SH3BP1 (SH3 domain binding protein 1)
- RYK (receptor like tyrosine kinase)
- MYO9A (myosin IXA)
- NLGN3 (neuroligin 3)
- NLGN2 (neuroligin 2)
- PCDHB5 (protocadherin beta 5)
- DRD1 (dopamine receptor D1)
- CTNND2 (catenin delta 2)
- CDH17 (cadherin 17)
- CAPZA1 (capping actin protein of muscle Z-line subunit alpha 1)
- PARD6B (par-6 family cell polarity regulator beta)
- PCDHGB4 (protocadherin gamma subfamily B, 4)
- FSCN1 (fascin actin-bundling protein 1)
- CDH6 (cadherin 6)
- TLN1 (talin 1)
- RHOA (ras homolog family member A)
- TJP1 (tight junction protein 1)
- PKP2 (plakophilin 2)
- PCDHB9 (protocadherin beta 9)
- RAB29 (RAB29, member RAS oncogene family)
- DNM3 (dynamin 3)
- PLXND1 (plexin D1)
- DRD2 (dopamine receptor D2)
- POU4F1 (POU class 4 homeobox 1)
- PCDHB16 (protocadherin beta 16)
- CLDN5 (claudin 5)
- SPOCK2 (SPARC (osteonectin), cwcv and kazal like domains proteoglycan 2)
- TLN2 (talin 2)
- SHANK3 (SH3 and multiple ankyrin repeat domains 3)
- PCDHB14 (protocadherin beta 14)
- PCDHB4 (protocadherin beta 4)
- CDH9 (cadherin 9)
- CDH22 (cadherin 22)
- PCDHB11 (protocadherin beta 11)
- SDK1 (sidekick cell adhesion molecule 1)
- CDH13 (cadherin 13)
- CDH12 (cadherin 12)
- DBNL (drebrin like)
- ADGRL3 (adhesion G protein-coupled receptor L3)
- PCDHB13 (protocadherin beta 13)
- GPM6A (glycoprotein M6A)
- PCDHB3 (protocadherin beta 3)
- FZD5 (frizzled class receptor 5)
- ACHE (acetylcholinesterase (Yt blood group))
- NRCAM (neuronal cell adhesion molecule)
- PCDHB10 (protocadherin beta 10)
- FLCN (folliculin)
- FARP1 (FERM, ARH/RhoGEF and pleckstrin domain protein 1)
- PTEN (phosphatase and tensin homolog)
- CDH8 (cadherin 8)
- CDC42 (cell division cycle 42)
- NRXN1 (neurexin 1)
- DNER (delta/notch like EGF repeat containing)
- ARVCF (ARVCF delta catenin family member)
- TRPV4 (transient receptor potential cation channel subfamily V member 4)
- CDH18 (cadherin 18)
- SLITRK1 (SLIT and NTRK like family member 1)
- LIM2 (lens intrinsic membrane protein 2)
- CDH15 (cadherin 15)
- PKP1 (plakophilin 1)
- CDH3 (cadherin 3)
- CDH26 (cadherin 26)
- OPHN1 (oligophrenin 1)
- ZDHHC2 (zDHHC palmitoyltransferase 2)
- PCDHB2 (protocadherin beta 2)
- BDNF (brain derived neurotrophic factor)
- DSG1 (desmoglein 1)
- PKP4 (plakophilin 4)
- SLITRK6 (SLIT and NTRK like family member 6)
- KIRREL3 (kirre like nephrin family adhesion molecule 3)
- NLGN1 (neuroligin 1)
- ITGA6 (integrin subunit alpha 6)
- NRXN2 (neurexin 2)
- CTNND1 (catenin delta 1)
- SHANK2 (SH3 and multiple ankyrin repeat domains 2)
- CDK5 (cyclin dependent kinase 5)
- PCDHB6 (protocadherin beta 6)
- ADGRF1 (adhesion G protein-coupled receptor F1)
- CDHR3 (cadherin related family member 3)
- GRHL2 (grainyhead like transcription factor 2)
- SDK2 (sidekick cell adhesion molecule 2)
